Organism: Homo sapiens
Source: Harmonizome dataset HuGE Navigator Gene-Phenotype Associations
Set type: phenotype
Association: gene-phenotype associations by automated GWAS curation
Measurement: genetic association by text-mining

Genes (30):
ITGA2B, IL18, CCL2, F2, HPSE, F13A1, PON1, MMP2, IL1B, FTCD, CXCL8, ACE, MTHFR, IL10, PLAT, IL4, ITGA2, IL1RN, SERPINE1, FGB, TNF, CCL5, F8, F5, TIMP2,
ITGB3, PROCR, F12, VKORC1, IL6

Gene list: Retinal Vein Occlusion
